Organism: Homo sapiens
Source: ChEA3 tissue library, liver
Content: genes co-expressed with the factor in samples of this tissue

Co-expressed genes (300):
EVX2, HPCAL4, CDX1, COL11A1, SOSTDC1, SLC26A2, COL8A2, CILP, MMP16, OSR2, EGFL6, ISL1, TUBA3GP, BTNL3, ZNF536, HOXD11, FAT4, MEST, WASF1P1, HOXD12, CCND2, VN1R76P, COL21A1, TRPM6, GPRC6A,
SLC7A4, RPL7P29, CRABP1, HOXD10, CPA2, LRCH2, AC018865.11, RSPO2, GATA6, ATP4B, PRKG2, SERPINE3, DNAJC19P4, CDR1, GLS, MALRD1, NAP1L3, HS6ST3, ADGRL3, CCNB1IP1P3, FRZB, SLC5A12, ARHGAP28, GALNT1, COL15A1,
INSM1, BMP3, COL14A1, PCDH10, PHACTR2, RPL39P25, MTHFD2P2, MESTP3, PDZRN3, SLPI, CRISPLD2, RPL17P19, HOXA11, SI, EPHA6, LBX1, LRATD1, CTD-2302A16.2, RFLNA, BNIP5, HOXA10, DKK2, RP1-232L24.5, RAX, LRRC19,
ADAMTS18, RPL31P53, MATN2, OR8S1, COL3A1, GCG, SMTNL2, KCNK12, RP11-116O11.2, TAS2R16, MAB21L1, UNCX, CKS1BP5, CEP85L, AC074290.1, SLC26A7, GALNT13, CARS1P2, TMEM151A, ANGPTL7, SPON1, NEUROG2, MORF4L2, CNTN5, PDPN,
BHLHE23, OGFRL1, RP1-154J13.3, PDE3A, SEMA3D, PLB1, AKAP12, WFDC13, APLN, OLFM3, MMRN1, KIF5B, MC3R, TXNDC5, RP11-207F8.1, ITPR1, MECOM, BMP5, TRBV26OR9-2, OLIG2, OLFML3, R3HDM2P1, VPS35, NDNF, FEZF1,
CCDC140, HOXA9, SETD6P1, MUC17, RP11-379I19.2, FBN2, ELAPOR2, MAGED2, PPP1CB, RPS4XP12, LAMA4, PAX3, BRINP3, RPS20P31, RP11-508N12.3, COLEC12, PCDHB2, RP1-154J13.2, PTCHD1, NPNT, HOXA13, CYSLTR2, DNAJC19P8, PRSS35, TRIM2,
CRIM1, DCHS1, IL6ST, OR10G6, CTNNB1, TMEM98, ST6GALNAC3, SESN3, HIGD1AP6, SFTPD, PALS2, RIMS4, SNAPC1, LRRN4, SOD2P1, PLOD2, METRNL, HOXD3, HSPD1P16, RP11-651K21.1, PRDM6, RP5-859I17.2, CDH11, HOXD8, NXN,
CHGA, SLC6A6, TINAGL1, RPEP1, GLCE, TRBV25OR9-2, HAND2, PDP1, EPAS1, UPK2, PLD3, MB21D2, TMEM132C, SULT1C3, LMCD1, TRBV24OR9-2, AC011155.1, RP11-235P11.1, CCNG2, AC114760.1, SLC39A10, CPZ, EDN1, CRYGEP, CRISPLD1,
TNPO1, CYMP, PRB1, KDR, MTATP6P23, SERPINB9, PLTP, GATA2, BNC2, ADGRG6, KCTD10P1, PTCH1, LYPLA1P1, EGFL7, NT5C1A, RP11-846F4.10, NCKAP1, KATNBL1, GPR161, FOSL2, CA8, ASIC2, EPB41L3, IRX4, PSMD14,
RGS9BP, SLIT3, SMAD7, RP3-425C14.7, KLHL15, BTBD3, NUDT4, PLAGL2, ADAM22, BNC1, DNASE1, SLC32A1, FAM135A, SPTBN2, OR8D4, RELL1, GSTM3, CTC-523E23.9, ROR2, MIB1, PITX1, LOX, LRRC38, MMP23B, CDH12,
OR13H1, TMEM144, PIK3C2A, CRYBG3, SLC4A7, RP11-188P8.3, LSAMP, TUBA3D, PTTG1IP, SMOC2, TSPYL3, FOCAD, CH17-296N19.1, PCDHA10, TFEC, RP11-109E12.4, SLC35F5, PYGO1, NUDCD1, RARB, ZNF423, SINHCAF, FBLN1, RP11-415I12.2, RASSF8,
C1QL2, ITM2C, PTH, CCDC184, EHD4, SLC7A11, RAB3D, AC068135.1, OCA2, CIB2, ACVRL1, KHDRBS2, TENM3, BCAR1, FEV, CTNNA1, EPHA8, FKBP14, KLHL1, RP11-138C24.2, PLXNA4, HOXA6, WDFY1, DNAH11, RP11-745H7.1

Transcription factor: HOXD13 (homeobox D13)
